Organism: Saccharomyces cerevisiae S288C
Source: Gene Ontology annotations
Aspect: molecular function
Evidence codes: EXP inferred from experiment; IBA biological aspect of ancestor; IDA direct assay; IEA electronic annotation; IGI genetic interaction; ISA sequence alignment; ISS sequence or structural similarity; RCA reviewed computational analysis

Genes annotated directly (3):
- NMA2: enables, EXP PMID:12597897; IDA PMID:19403820; IDA PMID:21621500; IEA; 5 more
- NMA1: enables, IDA PMID:10428462; EXP PMID:18098602; EXP PMID:3013296; IEA; 3 more
- POF1: enables, IDA (has input nicotinamide mononucleotide) PMID:24759102; IDA (has output NAD(+)) PMID:24759102; IGI with NMA2 PMID:24759102; IGI with NMA1 PMID:24759102; 2 more

GO term: nicotinamide-nucleotide adenylyltransferase activity
Catalysis of the reaction: beta-nicotinamide D-ribonucleotide + ATP + H+ = diphosphate + NAD+.
Identifier: GO:0000309
Synonyms: ATP:nicotinamide-nucleotide adenylyltransferase activity
Parent terms: is a adenylyltransferase activity
